Organism: Homo sapiens
Source: HGNC gene groups

Members (6):
CCNK, CCNT1, CCNT2, CDK9, HEXIM1, HEXIM2

Further genes annotated to more specific terms (3):
LARP7, RN7SK, MEPCE

Gene group: P-TEFb complex subunits
The positive transcription elongation factor, P-TEFb, plays an essential role in the regulation of transcription by RNA polymerase II (Pol II) in eukaryotes. Immediately following initiation Pol II becomes trapped in promoter proximal paused positions on the majority of human genes. P-TEFb is a cyclin dependent kinase that can phosphorylate the DRB sensitivity inducing factor (DSIF) and negative elongation factor (NELF), as well as the carboxyl terminal domain of the large subunit of Pol II and this causes the transition into productive elongation leading to the synthesis of mRNAs. P-TEFb is regulated in part by a reversible association with the 7SK snRNP. Treatment of cells with the P-TEFb inhibitors DRB or flavopidirol leads to loss of mRNA production and ultimately cell death. References: PMID:27833949, PMID:28722178, PMID:21200140, PMID:20436276.
Identifier: HGNC group 1281
Parent terms: subgroup of Super elongation complex
Child terms with annotated genes: 7SK snRNP complex (3)
